Organism: Homo sapiens
Source: Harmonizome dataset DGIdb Drug Targets 2026
Set type: drug
Association: protein-drug associations by data aggregation and curation
Measurement: association by data aggregation

Genes (7):
- IL2 (interleukin 2)
- POLH (DNA polymerase eta)
- MTOR (mechanistic target of rapamycin kinase)
- POLB (DNA polymerase beta)
- POLI (DNA polymerase iota)
- POLK (DNA polymerase kappa)
- AR (androgen receptor)

Gene set: PENTAMIDINE ISETHIONATE
Link: https://dgidb.org/results?searchType=drug&searchTerms=PENTAMIDINE ISETHIONATE
